Set: monocytes
Species: Homo sapiens
Database: Harmonizome dataset GAD Gene-Disease Associations
Set type: disease
Association: gene-disease associations curated from genetic association studies
Measurement: genetic association by data aggregation from genome-wide association and other genetic association studies

Genes (37):
ACOXL, ANKRD54, ATF5, BMPR2, CADPS, CDC42BPA, CELF4, CSGALNACT2, CSMD1, DGKH, EIF3L, GLT1D1, GPC6, HIGD1C, IL4I1, INTS3, KDM8, KIAA0825, LRP1B, MARCHF1, MTAP, NTM, NUP62, PAICS, PAIP2B,
PAX5, PDZD2, PKN2, PLXDC2, PMP2, RASGEF1A, RBFOX1, RBFOX2, SMOC2, UNC13C, USH2A, XPO4
